Organism: Homo sapiens
Source: xCell

Signature 1 from HPCA (132):
- PPY (pancreatic polypeptide)
- BMP8B (bone morphogenetic protein 8b)
- GNAS (GNAS complex locus)
- TXNL4B (thioredoxin like 4B)
- PCDHGA1 (protocadherin gamma subfamily A, 1)
- AKAP3 (A-kinase anchoring protein 3)
- RNF8 (ring finger protein 8)
- MPL (MPL proto-oncogene, thrombopoietin receptor)
- PDE6A (phosphodiesterase 6A)
- RPA1 (replication protein A1)
- MYOM1 (myomesin 1)
- GPR3 (G protein-coupled receptor 3)
- CCDC40 (coiled-coil domain 40 molecular ruler complex subunit)
- CDK2AP1 (cyclin dependent kinase 2 associated protein 1)
- TECPR2 (tectonin beta-propeller repeat containing 2)
- MORC1 (MORC family CW-type zinc finger 1)
- APOA1 (apolipoprotein A1)
- MAX (MYC associated transcriptional regulator X)
- ZNF214 (zinc finger protein 214)
- AVPR1A (arginine vasopressin receptor 1A)
- ULBP1 (UL16 binding protein 1)
- BNIP2 (BCL2 interacting protein 2)
- GP6 (glycoprotein VI platelet)
- PHF20L1 (PHD finger protein 20 like 1)
- NCOA4 (nuclear receptor coactivator 4)
- TUBB1 (tubulin beta 1 class VI)
- IL5 (interleukin 5)
- TNNC2 (troponin C2, fast skeletal type)
- ASAP2 (ArfGAP with SH3 domain, ankyrin repeat and PH domain 2)
- XPNPEP1 (X-prolyl aminopeptidase 1)
- PDE6H (phosphodiesterase 6H)
- VDAC3 (voltage dependent anion channel 3)
- RNF11 (ring finger protein 11)
- LCN1 (lipocalin 1)
- ARHGAP6 (Rho GTPase activating protein 6)
- ARHGEF12 (Rho guanine nucleotide exchange factor 12)
- ZNF37A (zinc finger protein 37A)
- L1TD1 (LINE1 type transposase domain containing 1)
- RUFY1 (RUN and FYVE domain containing 1)
- PF4V1 (platelet factor 4 variant 1)
- WDR11 (WD repeat domain 11)
- CETP (cholesteryl ester transfer protein)
- CD160 (CD160 molecule)
- MLH3 (mutL homolog 3)
- PARK7 (Parkinsonism associated deglycase)
- PCTP (phosphatidylcholine transfer protein)
- HPCA (hippocalcin)
- SNX3 (sorting nexin 3)
- CABP5 (calcium binding protein 5)
- ANO2 (anoctamin 2)
- MUC6 (mucin 6, oligomeric mucus/gel-forming (gene/pseudogene))
- ENDOU (endonuclease, poly(U) specific)
- TAOK3 (TAO kinase 3)
- ITGA2B (integrin subunit alpha 2b)
- H2BC17 (H2B clustered histone 17)
- ACSBG1 (acyl-CoA synthetase bubblegum family member 1)
- NXF3 (nuclear RNA export factor 3)
- RNF2 (ring finger protein 2)
- SNPH (syntaphilin)
- GNB3 (G protein subunit beta 3)
- NCKIPSD (NCK interacting protein with SH3 domain)
- LSM1 (LSM1 homolog, mRNA degradation associated)
- RGS6 (regulator of G protein signaling 6)
- TRIM10 (tripartite motif containing 10)
- ALOX12 (arachidonate 12-lipoxygenase, 12S type)
- KSR1 (kinase suppressor of ras 1)
- BIN2 (bridging integrator 2)
- PHKB (phosphorylase kinase regulatory subunit beta)
- CIITA (class II major histocompatibility complex transactivator)
- LIMS1 (LIM zinc finger domain containing 1)
- HSD17B3 (hydroxysteroid 17-beta dehydrogenase 3)
- PTCRA (pre T cell antigen receptor alpha)
- SEC14L5 (SEC14 like lipid binding 5)
- TACR2 (tachykinin receptor 2)
- FBXO9 (F-box protein 9)
- LRTM1 (leucine rich repeat transmembrane protein 1)
- LPAR4 (lysophosphatidic acid receptor 4)
- NEUROD4 (neuronal differentiation 4)
- VCL (vinculin)
- DERA (deoxyribose-phosphate aldolase)
- PPM1A (protein phosphatase, Mg2+/Mn2+ dependent 1A)
- RDH11 (retinol dehydrogenase 11)
- KIF2A (kinesin family member 2A)
- HTATIP2 (HIV-1 Tat interactive protein 2)
- GPR17 (G protein-coupled receptor 17)
- GP5 (glycoprotein V platelet)
- CRISP2 (cysteine rich secretory protein 2)
- CLEC1B (C-type lectin domain family 1 member B)
- BEST2 (bestrophin 2)
- RAB8A (RAB8A, member RAS oncogene family)
- PRKCG (protein kinase C gamma)
- ST7 (suppression of tumorigenicity 7)
- NPPA (natriuretic peptide A)
- PITX3 (paired like homeodomain 3)
- IGF2BP3 (insulin like growth factor 2 mRNA binding protein 3)
- ASB8 (ankyrin repeat and SOCS box containing 8)
- PLXNB3 (plexin B3)
- SELP (selectin P)
- TMEM50A (transmembrane protein 50A)
- KLK14 (kallikrein related peptidase 14)
- ADI1 (acireductone dioxygenase 1)
- EIF2AK1 (eukaryotic translation initiation factor 2 alpha kinase 1)
- RAX (retina and anterior neural fold homeobox)
- CASQ1 (calsequestrin 1)
- RABGEF1 (RAB guanine nucleotide exchange factor 1)
- GP1BA (glycoprotein Ib platelet subunit alpha)
- RNF10 (ring finger protein 10)
- LEFTY1 (left-right determination factor 1)
- SLC6A4 (solute carrier family 6 member 4)
- NEK4 (NIMA related kinase 4)
- CHST8 (carbohydrate sulfotransferase 8)
- PTPRA (protein tyrosine phosphatase receptor type A)
- TG (thyroglobulin)
- TAL1 (TAL bHLH transcription factor 1, erythroid differentiation factor)
- PCDHGB5 (protocadherin gamma subfamily B, 5)
- CMPK1 (cytidine/uridine monophosphate kinase 1)
- SYNPO2L (synaptopodin 2 like)
- ACTR10 (actin related protein 10)
- PANK2 (pantothenate kinase 2)
- TUBA8 (tubulin alpha 8)
- CHD1L (chromodomain helicase DNA binding protein 1 like)
- RNF186 (ring finger protein 186)
- SMAD2 (SMAD family member 2)
- ARMC7 (armadillo repeat containing 7)
- MAN2A2 (mannosidase alpha class 2A member 2)
- COL10A1 (collagen type X alpha 1 chain)
- MEA1 (male-enhanced antigen 1)
- SIX6 (SIX homeobox 6)
- ADCY8 (adenylate cyclase 8)
- TLK1 (tousled like kinase 1)
- UIMC1 (ubiquitin interaction motif containing 1)
- DNAI1 (dynein axonemal intermediate chain 1)

Signature 2 from HPCA (165):
ACSBG1, ACTR10, ADCY8, ADI1, ADIPOQ, ADIPOR2, AKAP3, ALOX12, AMD1, ANO2, ANXA7, ARHGAP6, ARHGEF12, ARMC7, ASAP2, ASB8, AVPR1A, BEST2, BIN2, BMP8B, BNIP2, CABP5, CASQ1, CCDC40, CD160,
CDK2AP1, CEND1, CETN2, CHD1L, CLEC1B, CMPK1, COL10A1, CRISP2, DERA, DNAI1, DPYS, EGR4, EIF2AK1, ENDOU, F13A1, FAM32A, FBXO9, FOXO4, GNAS, GNB3, GP1BA, GP5, GP6, GP9, GPR17,
GPR3, GRIK1, H2BC17, HPCA, HSD17B3, HTATIP2, IGF2BP3, IL5, IPCEF1, ITGA2B, KCMF1, KIF2A, KLK14, KSR1, L1TD1, LCN1, LEFTY1, LIMS1, LPAR4, LRTM1, LSM1, LSM14A, MAN2A2, MARCHF8, MAX,
MEA1, MLH3, MORC1, MPL, MTR, MYL12A, MYOM1, NCK2, NCKIPSD, NCOA4, NEK4, NOS2, NPFFR1, NPPA, NPTN, NPVF, NR2E3, NXF3, ODC1, PANK2, PARK7, PCDHGA1, PCDHGB5, PCTP, PDCD10,
PDE6A, PDE6H, PEX11B, PF4V1, PGRMC1, PHKB, PITX3, PPM1A, PPY, PRKCG, PRX, PTCRA, PTGDR, PTPRA, RAB8A, RABGEF1, RAX, RDH11, RGS6, RHCE, RIT2, RNF11, RNF186, RNF2, RNF8,
RPA1, RUFY1, SEC14L5, SELP, SIX6, SLC16A8, SLC18A2, SLC6A4, SMAD2, SNPH, SNW1, SNX3, ST7, SYNPO2L, TACR2, TAL1, TAOK3, TCAP, TECPR2, TG, TLK1, TMEM50A, TNNC2, TRAPPC14, TRAPPC9,
TRIM10, TUBA8, TUBB1, TXNL4B, UIMC1, ULBP1, USP12, VCL, VDAC3, WDR11, XPNPEP1, ZMYM1, ZNF214, ZNF37A, ZNF592

Signature 3 from HPCA (12):
- TUBB1 (tubulin beta 1 class VI)
- ALOX12 (arachidonate 12-lipoxygenase, 12S type)
- PF4V1 (platelet factor 4 variant 1)
- ARHGAP6 (Rho GTPase activating protein 6)
- ACSBG1 (acyl-CoA synthetase bubblegum family member 1)
- MLH3 (mutL homolog 3)
- SEC14L5 (SEC14 like lipid binding 5)
- PDE6H (phosphodiesterase 6H)
- GP1BA (glycoprotein Ib platelet subunit alpha)
- CABP5 (calcium binding protein 5)
- CLEC1B (C-type lectin domain family 1 member B)
- SELP (selectin P)

Cell type: Platelets
